Organism: Danio rerio
Source: FishEnrichr library GO Biological Process 2018
Set type: genes annotated to a Gene Ontology biological process

Genes (51):
wt1b wt1a ift88 cxadr tbx16 pax2a camk2g1 aldh1a2 crb2b etv5b dnaaf1 slc41a1 kcnq1.1 cdc42 osr1 c1galt1a nphp3 cdh6 sos2 bag6l nphp1 bbs9 daam1a ccdc40 ptgs1
gdnfa osr2 etv4 ift46 cdh17 pygo2 shha vhl anks6 nphp4 dcdc2b psmd12 sec61a1b mecom jag2b vegfaa tsc1a med12 exoc5 pkd2 dis3l2 acp1 fat1a cacna1c ift81
elovl1b

Gene list: kidney development (GO:0001822)
